# vesicle budding from membrane

Organism: Aspergillus nidulans FGSC A4
Source: Gene Ontology annotations
Aspect: biological process
Evidence codes: IBA biological aspect of ancestor

The evagination of a membrane, resulting in formation of a vesicle.

Genes annotated directly: involved in, IBA (5):
- ANIA_05632 (putative SNF7 family protein (Cta1))
- ANIA_07310 (putative vacuolar sorting protein SNF7 family protein)
- ANIA_01365 (ESCRT-III subunit protein vps20)
- snf7
- ANIA_05224 (ENTH domain protein)

Further genes annotated to more specific terms (12):
ANIA_03061, ANIA_03080, ANIA_05705, ANIA_06033, ANIA_06898, ANIA_06920, ANIA_11127, sar1, sec13, sec23, sec24, sec31

Identifier: GO:0006900
Synonyms: membrane evagination; vesicle biosynthesis; vesicle formation
Parent terms: is a vesicle organization; is a membrane organization; part of vesicle-mediated transport
Child terms with annotated genes: vesicle coat assembly (3); COPI-coated vesicle budding (1); Golgi vesicle budding (2); intralumenal vesicle formation (4); COPII-coated vesicle budding (7)
